Organism: Mus musculus
Source: Enrichr library JASPAR PWM Mouse 2025
Set type: genes with a predicted binding motif of a transcription factor near the promoter
Resource: https://jaspar.elixir.no/

Genes (2499):
2900026A02Rik A3galt2 Aadacl4 Abca12 Abca2 Abca5 Abcb9 Abcc10 Abcg8 Abhd10 Abhd12b Abhd14b Abhd15 Abhd3 Abi3 Abo Acaca Acad10 Acadm Acadvl Acd Ackr4 Acp3 Acp5 Acsbg1
Acsl5 Acsl6 ACSM2B Acsm5 Acta1 Actg2 Actl6a Actl9 Actn2 Actr1b Actrt1 Acvr1c Acvrl1 Acy3 Acyp2 Adam12 Adam2 Adam20 Adamtsl1 Adamtsl5 Adat3 Adck5 Adgrg6 Adgrg7 Adgrl2
Adig Adm2 Adora1 Adprhl1 Adrb3 Adrm1 Adss1 Aebp1 Afap1l1 Aff1 Afg2a Agbl1 Agbl2 Ager Agtpbp1 Agtr2 Agtrap Ahcy Aifm2 Aimp2 Ak2 Ak5 Akain1 Akap10 Akna
Akr1b10 Akt2 Alas2 Aldh1a1 Aldh1l1 Aldh2 Aldh3a1 Aldh8a1 Alkal1 Alkbh6 Alkbh7 Alox12b ALPP Alyref Ambn Amer2 Amh Amigo3 Amotl1 Amotl2 Ampd2 Amt Anapc15 Angptl1 Angptl4
Ankdd1a Ankdd1b Ankmy1 Ankrd63 Anks3 Ano2 Ano7 Anxa2 Anxa3 Aoc1 Dao Aoc2 Aopep Ap1b1 Ap5m1 Apbb2 Aplnr Aplp2 Apoa1 Apobec2 APOBEC3H Apobr Apoc2 Apoc3 Apol7a Aqp8
Arf6 Arfgap1 Arfgap3 Arfgef2 Arfgef3 Arfip2 Arg2 Arhgap19 Arhgap29 Arhgap30 Arhgap36 Arhgap9 Arhgef15 Arhgef26 Arhgef3 Arhgef7 Arl10 Arl13a Arl14 Arl6ip4 Arl6ip5 Armc10 Armcx2 Armh1 Armh2
Arpc1b Arpc5l Art4 Art5 Asah1 Asap2 Asb15 Asb18 Asgr2 Asl Asmt Aspdh Aspg Asrgl1 Astl Atad5 Atf4 Atg10 Atg16l2 Atg4a Atg4b Atg4c Atp2a2 Atp4b Atp5mc3
Atp5mk Atp5pd Atp6v0b Atp6v1c2 Atp6v1e1 Atp6v1g2 Atp6v1g3 Atp7b Atxn2 Avl9 Avpr2 Azin2 B3gat2 B3gnt4 B3gnt6 B3gnt7 B4galt7 Babam1 Babam2 Bad Baiap2l2 Bak1 Bank1 Batf3 Baz1b
Baz2a Bbof1 Bbs10 Bbs12 Bcam Bcan Bcl10 Bcl2a1a Bcl2l1 Bcl2l2 Bcl3 Bcor Bcs1l Becn1 Begain Bend7 Bgn Bicc1 Bicd1 Bin1 Birc6 Blcap Blk Bltp3b Bmpr1a
Bnip1 Bola3 Bpgm Bpifa1 Bpifb1 Bpifb3 Brcc3 Brd10 Brd2 Brms1l Brwd3 Bscl2 Bsdc1 Bsn Btaf1 Btg2 Bub1 Bub1b Bzw2 C1qc C1ql3 C1qtnf12 C1qtnf3 C1qtnf5 C1qtnf6
C1QTNF9B C1s1 C4a C4bp C8b C8g Ca12 Ca14 Cabcoco1 Cabp2 Cabp4 Cacfd1 Cachd1 Cacna2d4 Cacnb3 Cacng1 Cadps2 Calhm1 CALML5 Caln1 Calr3 Caly Camk2n2 Camk4 Capn15
Capn8 Capn9 Capstert Capza1 Card9 Carmil1 Casc3 Casp6 Castor2 Catsper3 Catspere1 Cavin1 Cbfa2t3 Cbl Cbln1 Cbln2 Cbln3 Cbr1 Cbr3 Cbr4 Cby1 Cby3 Cc2d1a Cc2d2a Ccbe1
Ccdc136 Ccdc137 Ccdc149 Ccdc157 CCDC169-SOHLH2 Ccdc188 Ccdc191 Ccdc201 Ccdc24 Ccdc27 Ccdc28a Ccdc40 Ccdc51 Ccdc69 Ccdc70 Ccdc81 Ccdc97 Ccer2 Cckbr Ccl19 CCL23 Ccl27a Ccl8 Ccm2 Ccng1
Cd109 Cd180 Cd2 Cd209a Cd209b Cd247 Cd28 Cd300lf Cd44 Cd48 Cd5 Cd52 Cd53 Cd55 Cd6 Cd81 Cd8a Cd96 Cdadc1 Cdc42 Cdc45 Cdc50a Cdc5l Cdc6 Cdcp2
Cdh15 Cdh17 Cdhr2 Cdhr5 Cdip1 Cdipt Cdk1 Cdk20 Cdpf1 Cdsn Cdx4 Ceacam20 CEACAM21 Cebpa Cebpe Cela2a Cela3a Celf2 Cend1 Cenpa Cep112 Cep128 Cep170b Cerk Cers6
Ces1g CES2 Ces5a Cetn2 Cfap141 Cfap299 Cfap410 Cfap44 Cfap57 Cfap69 Cfap95 Cfap96 Cgref1 Chadl Chchd10 Chchd5 Chct1 Chd1l Chek2 Chga Chia1 Chic1 Chid1 Chmp1b Chmp2b
Chpt1 Chrac1 Chrm4 Chrna4 Chrna5 Chrnb4 Chst9 Ciao1 Ciao2a Ciapin1 Cib3 Cib4 Cidec Ciita Cimip2b Cimip2c Cimip7 Clca1 CLCA4 Clcn4 Clcnka Cldn11 Cldn14 CLDN34 Clec10a
Clec2d Clec3b CLEC4C Clec5a Clic5 Clint1 Clip4 Clk4 Cln3 Clock Clpp Clptm1 Clptm1l Clta Clxn Cmas Cmklr1 CMTM2 Cnga1 Cngb1 Cnksr1 Cnmd Cnot10 Cnot12 Cnot7
Cntn5 Cntrl Cobl Col11a1 Col11a2 Col15a1 Col20a1 Col6a3 Col6a6 Colec11 Colec12 Colgalt1 Comt Copb1 Cops3 Cops4 Copz1 Coq9 Cox16 Cox4i2 Cox5a Cox5b Cox6b2 Cox7a1 Cox7c
Cpa4 Cpm Cpne2 Cpne4 Cpne8 Cpsf4l Crcp Creb3l4 Crebl2 Crispld2 Crk Crtac1 Crx Crybb3 Crygc Crygn Csf2ra Csf2rb Csf3r Csgalnact1 CSHL1 Csnk1d Csnk1g2 Csnk2a2 Cst3
Csta1 CTAG1B Ctdnep1 Ctf1 Ctnna3 Ctns Ctrl Cttnbp2nl Ctxn3 Cuta Cwc22 Cwc25 Cxadr Cxcl3 Cxcl9 Cxcr3 Cyb5r4 Cyba Cyfip2 Cyp1b1 Cyp20a1 CYP21A2 Cyp24a1 CYP2A7 Cyp2u1
CYP3A5 CYP4F12 CYP4F2 CYP4F22 CYP4F8 Cyren Cytip Cyth1 Cyyr1 D130043K22Rik Daam2 Dapk3 Dapp1 Dbh Dbx2 Dcaf10 Dcaf11 Dcaf12l2 DCAF4L2 Dcaf5 Dcaf7 Dcakd Dchs1 Dcstamp Dct Dctpp1
Dcun1d1 Dcun1d3 Ddit3 Ddx60 Def8 Defa6 DEFB105B DEFB121 DEFB130B DEFB4B Degs1 Degs2 Dennd1c Depdc1a Depp1 Deptor Dera Derl1 Derl2 Desi2 Deup1 Dffb DGCR6L Dgkg Dglucy
Dhcr7 Dhdds Dhrs13 Dhx32 Dhx33 Dhx35 Diablo Dido1 Diras1 Dixdc1 Dkk4 Dleu7 Dlgap2 Dmap1 Dnaaf11 Dnaaf3 Dnaaf8 Dnah1 Dnai3 Dnajb7 Dnal4 Dnali1 Dnase1l2 Dnase1l3 Dnase2a
Dnd1 Dnlz Dnmt1 Dnmt3b Dntt Dock9 Dok7 Donson Dpep2 Dpep3 Dpm3 Dpp10 Dpp3 Dpp6 Dpy19l4 Dpy30 Dpysl3 Dpysl4 Dpysl5 Dqx1 Drd1 Drg2 Dsc3 Dsg1a Dsg2
Dsg3 Dspp Dtnbp1 Duox1 Duoxa1 Dus1l Dusp10 Dusp12 Dusp13b Dusp28 Dvl3 Dxo Dydc1 Dync1i1 DYNLT1 Dyrk2 Dyrk4 E4f1 Ear3 Ebf4 Ebi3 Ebna1bp2 Ece2 Ecscr Edar
Edc3 Eddm3b Eed Eef1b2 Eeig1 Efcab12 Efna2 Efr3a Egf Egr2 Egr3 Eif1ax Eif2b4 Eif3f Eif3j1 Eif3k Eif3m Eif4a3 Elf3 Elf5 Ell Elof1 Elovl6 Emc10 Emc6
Emc9 Eml1 Emp1 Emx1 Endog Eng Enox2 Enthd1 Entpd2 Entpd4 Entpd5 Epb42 Epcip Epha6 Eppin Eprs1 Eps8 Eps8l1 Eps8l2 Epsti1 Ercc5 Ergic2 Erich6b Erlec1 Ermap
Ern2 Esf1 Esrra Etfa Etfbkmt Etnk2 Etnppl Ets1 Etv3l Etv6 Eva1a Eva1b Evi5 Exo1 Exoc3l4 Exosc6 Ext1 F7 Fabp12 Fadd Fads6 Fah Fahd2a Fam110a Fam110d
Fam13a Fam151b Fam162b Fam163b Fam171b Fam193a FAM209B Fam227a Fam229a FAM236B Fam3b Fam53c FAM72D Fam76a Fam89a FAM90A19 FAM9B Fank1 Farp1 Fat2 Faxc Fbf1 Fbll1 Fbln7 Fbn1
Fbn2 Fbxl13 Fbxl15 Fbxl16 Fbxl2 Fbxl22 Fbxo36 Fbxo39 Fbxo43 Fbxo45 Fbxw20 Fcamr Fcgrt Fcna Fcrlb Fem1c Ferd3l Fermt3 Fes Fgf13 Fgf14 Fhl2 Ficd Filip1l Fitm1
Fkbp10 Fkbp1b Fkbp8 Flad1 Flna Flot1 Flvcr2 Flywch2 Fmo4 Fndc1 Folh1 Foxa1 Foxa2 Foxh1 Foxj3 Fpgs Fpr2 Fras1 Frey1 Fsbp Fstl3 Ftcd FTL Ftmt Fundc2
Fuom Fxyd1 Fxyd3 Gab3 Gabpb1 Gabpb2 Gabra4 Gabrb1 Gabrb2 Gabrr3 Gal3st3 Galm Galnt11 Galnt15 Galnt18 Galntl6 Gapdh Gapdhs Garin1a Garin5a Garin5b Gask1b Gata6 Gatc Gbp6
Gcn1 Gdap1l1 Gdf15 Gdf9 Gemin8 Get4 Gfral Gga1 Ggnbp2 Ghitm Gid4 Gigyf1 Gimap5 Gja10 Gja3 Gja8 Gjd2 Gkn1 Glb1l2 Glb1l3 Glipr1l1 Glipr1l2 Glp1r Glrb Glt6d1
Glyctk Gmds Gml Gmnn Gna13 Gnal Gnb3 Gng4 GNG5B Gnpda1 Gnpnat1 Golph3l Gp1bb Gp2 Gp6 Gpam Gpat3 Gpc1 Gpd1 Gpd1l Gpn1 Gpn2 Gpr101 Gpr152 Gpr162
Gpr17 Gpr171 Gpr173 Gpr21 Gpr33 Gpr35 Gpr39 Gpr45 Gpr87 Gprin3 Gpsm3 Gpx7 Gramd2b Grb14 Greb1l Grhl2 Gria2 Grm4 Grn Grsf1 Gsap Gsdma Gsdmc Gspt1 Gstm1
Gstp1 Gtf3c1 Gtpbp3 Gtse1 Gtsf1 Gtsf1l Gucy1a1 Gucy1a2 Guk1 Gsr Gyg1 Gys2 Gzma Gzmb H1f4 H1f6 H1f7 H1f8 H2ab2 H2al3 H2ap H2bc13 H2bc4 H3Y2 H4C15
Haspin Havcr1 Havcr2 HBA2 Hbq1a Hccs Hcfc1r1 Hcn2 Heatr9 Hebp2 Hemk1 Hephl1 Hes6 Heyl Hgd Hgfac Hgh1 Hid1 Higd1c Hilpda Hira HLA-DOA HLA-DOB Hlcs Hmcn2
Hmmr Hnf1a Hnmt Hnrnpk Hoga1 Homer3 Hook2 Hoxb9 Hoxc10 Hoxd11 Hpd Hpn Hpx Hrct1 Hrk Hrnr Hs3st3b1 Hsbp1 Hscb Hsd3b1 Hsd3b7 Hsf5 Hspb7 Hspb8 Hspbap1
Hspe1 Htr4 Htra3 Hykk Icam2 Idi2 Ier3 Ifit1bl2 Ifitm10 Ifna7 Ifnar1 Ifng Ifngr2 Ifnl2 Ift57 Ift81 Ift88 Iftap Igf2r Igflr1 Il11 Il11ra1 Il13 Il16 Il17d
Il1b Il21r Il23a Il25 Il36g Il5 Il9r Immp2l Impa2 Impg1 Ing3 Ing5 Inha Inhbe Inka2 Inmt Ino80 Insr Insyn2a Insyn2b Ints1 Ints5 Ip6k1 Ip6k3 Ipcef1
Iqcc Iqcf6 Irf1 Irf6 Irf7 Irgm1 Irgq Irx4 Isg15 Ism1 ISOC2 Itfg2 Itga11 Itga2b Itga4 Itgb1bp2 Itgb2 Itgb7 Itih1 Itih3 Itih5 Itm2c Itpripl1 Itsn2 Jade1
Jade2 Jakmip3 Jcad Jmjd8 Josd1 Kank4 Kansl1 Katnal2 Katnip Kcna10 Kcna3 Kcne4 Kcnh4 Kcnh8 Kcnj11 Kcnj16 Kcnk3 Kcnk7 Kcnk9 Kcnrg Kcnt2 Kcp Kctd16 Kctd2 Kctd8
Kdelr2 Kdm5b KHDC1L Khnyn Kif12 Kif26a Kif9 Kifc1 KIR2DL4 Kirrel1 Klb Klf10 Klf3 Klhdc7a Klhl18 Klhl26 Klhl30 Klhl31 Klhl41 Klhl5 Klk1 Klk11 Klk6 Klrb1 Klrc1
Klrg1 Kmo Kndc1 Knstrn Kpna2 Kpna6 Krt1 Krt33a Krt5 KRT6C Krt7 Krt71 Krt77 KRTAP10-11 Krtap11-1 KRTAP13-3 KRTAP4-3 KRTAP4-5 KRTAP5-11 Krtap5-2 Lactb2 Lalba Lamtor1 Larp7 Lars2
Lasp1 Lax1 Layn Lce1m Lck Lcn12 Nrl Lcp2 Ldhb Ldlrad3 Ldlrad4 Lefty1 Lemd3 Letm1 Letmd1 Lgals1 Lgals3 LGALS7B Lgalsl Lgi3 Lhfpl1 Lhfpl3 Lhfpl7 Lhx4 Lhx9
Lifr LILRB5 Lime1 Lin7b Lipn Lipt2 Lix1 Lix1l Llgl1 Lmbr1 Lmcd1 Lmnb2 Lmntd1 Lmod1 LOC107987479 LOC112694756 LOC124905743 Lpar3 Lpcat2 Lpin1 Lrcol1 Lrif1 Lrig1 Lrig3 Lrpap1
Lrrc18 Lrrc2 Lrrc25 LRRC37A2 Lrrc55 Lrrd1 Lrtm3 Lsm4 Lsm7 Lsm8 Lta4h Ltbp3 Ly6d Ly6g6f Ly6k Ly6l LY6S LY75-CD302 Ly96 Lypd5 Lypla1 Lyrm7 Lzts1 Macf1 Macroh2a2
Magea10 Mageb2 Mageb6-ps Magee2 Magix Mall Man2b1 Man2c1 Maob Map1lc3a Map3k4 Map4k1 Map4k2 Map6d1 Map7d3 Mapk15 Mapk8ip1 Marchf1 Mark1 Marveld2 Matcap1 Matk Matn3 Matn4 Matr3
Mbd4 Mbtps1 Mcam Mcc Mccc1 Mcm10 Mcm3 Mcph1 Mcur1 Mea1 Mecom Med10 Med26 Med27 Meig1 Meiob Meiosin Meltf Mep1b METTL2B Mfap1a Mfap5 Mfn1 Mgrn1 Mgst2
Mgst3 Mib2 Midn Miga1 Mims1 Minar1 Minar2 Mindy1 MIURF Mki67 Mkks Mlh3 Mlycd Mmp12 Mmp13 Mmp15 Mmp2 Mmp7 Mmrn2 Mms22l Mob1a Mob2 Mocos Mogat1 MORC2
Morf4l1 Morn3 Morn5 Mospd3 Mphosph9 Mplkip Mpo Mpp3 Mpped1 Mpv17l Mpz Mrap2 Mrgpre Mrgprx1 Mroh2a Mroh6 Mrpl19 Mrpl40 Mrpl47 Mrps16 Mrps18a Mrps24 Mrps25 Mrps31 Mrps34
Ms4a15 MS4A6A Msantd5 Msh2 Msr1 Msto1 Mta1 Mtch2 Mthfd2 Mtif2 Mtpap Mtss2 Mttp Mtus1 Mtus2 Mtx1 Muc16 Muc4 Muc5ac Muc6 Mucl3 Musk Mustn1 Mvb12b Mvp
Mx1 Mybphl Myct1 Myh13 Myh3 Myl3 Myl7 Mymk Myo10 Myo15a Myo16 Myo1e Myo1f Myo1h Myo5b Myocd Mypop Naa30 Naa35 Nabp2 Nacc1 Nadk Nadsyn1 Nags Nanos2
Nanos3 Napsa Nat8 Naxd Ncbp3 Ncf4 Nckap5l Nckipsd Ncoa3 Ndrg2 Ndufa2 Ndufa5 Ndufa8 Ndufab1 Ndufaf1 Ndufaf5 Ndufb6 Ndufb7 Ndufb8 Ndufs1 Ndufs5 Ndufs8 Ndufv2 Necab1 Necap2
Nedd9 Neil1 Neil2 Nell1 Neu2 Nfam1 Nfe2l1 Nfe2l3 Nfu1 Ngef Ngfr Ngly1 Niban3 Ninj1 Ninj2 Nipal3 Nipsnap3a Nkain4 Nkd1 Nkrf Nkx1-2 Nkx2-6 Nkx2-9 Nkx3-2 Nlrp1a
Nlrp3 Nlrp4e Nlrp9b Nme2 Nmral1 Nmrk2 Nmur1 Nmur2 Nnt Noa1 Noazfp Nodal Nol6 Nostrin Notch1 Nox1 Npas4 Nphp4 Nprl3 Nr0b2 Nr2c1 Nr2e3 Nr3c1 Nr5a1 Nr5a2
Nrbp1 Nrn1l Nrp1 Nrsn2 Nrtn Nsmaf Nt5m Ntn4 Ntrk2 Nubp2 Nucb1 Nucks1 Nudcd2 Nudt13 Nudt16 Nudt17 Nudt6 Numbl Nup133 Nup210l Nup54 Nupr1 Nxf2 Nxf3 Nxnl1
Nxpe2 Oaf Oas1b Oas3 Obp2b Oc90 Ociad2 Ocln Odf2 Ogfr Olfm1 Optc Or10a3 Or10ad1 OR10AG1 OR10G2 OR10H2 OR10H3 Or10v1 OR11L1 OR12D3 Or13j1 OR14A2 OR14C36 OR1A2
Or1d2 OR1I1 Or1j4 Or1n1 OR2A1 OR2A4 Or2ag2 OR2AK2 Or2c1 Or2d3 Or2h1 OR2T5 OR2T7 Or2v1 Or2w1 Or2w3 OR4A16 Or4b1 Or4c15 OR4C16 OR4C45 OR4C46 Or4d2 Or4e2 Or4k15
OR4X2 Or51d1 Or51f1 Or51q1 OR51V1 Or52a5 Or52e5 OR52E6 Or52n2 Or52r1 Or56a3 Or56a4 Or56b2 OR56B4 OR5AC2 Or5al1 Or5an1 Or5b3 Or5d3 OR5H15 OR5K4 Or5m3 Or5m8 Or5m9 OR5P2
OR5T3 Or6b3 Or6c6 Or6c74 OR7A17 OR7E24 OR7G1 OR7G2 Or8b12 Or8b8 OR8G5 Or8k3 OR8K5 Or9q1 Orai1 Orc5 Orm2 Osbpl2 Osbpl5 Osbpl7 Oscar Oser1 Ovgp1 Oxa1l Oxct2a
Oxgr1 Oxld1 Oxsm Oxsr1 Oxtr P2rx1 P4ha3 Pabpn1l Pacc1 Pacsin3 Padi3 Pagr1a Pam16 Pank3 Paqr7 Pard3 Pate1 Pate3 Pax1 Pax4 Pax5 Pbx2 Pcdh12 Pcdha4 Pcdha6
Pcdhb16 Pcdhb3 Pcdhb5 Pcdhga4 Pcnx4 Pcp2 Pcyt1b Pdcd11 Pdcd5 Pde11a Pde4dip Pde8a Pdia2 Pdk2 Pdlim1 Pdlim4 Pdlim5 Pdxdc1 Pdyn Pdzd2 Pebp4 Pelo Perm1 Perp Pes1
Pfdn6 Pfkfb2 Pfkfb4 Pgap1 Pgap6 Pgghg Pgk1 Pglyrp3 Pgm2 Pgp Phaf1 Phb1 Phf1 Phf10 Phf11 Phka1 Phldb3 Phrf1 Phtf1 Pik3c3 Pik3r1 Pik3r2 Pik3r6 Pikfyve Pir
Pkmyt1 Pkn1 Pkp1 Pkp2 Pla2g12b Pla2g15 Pla2g2a Pla2g2e Pla2g4b Plcb2 Plek2 Plekhb2 Plekhf2 Plekhg6 Plin3 Plk5 Plod1 Plpbp Plppr3 Plxnb3 Pm20d1 Pmepa1 Pmp2 Pmpcb Pnliprp2
Pnma5 PNMA6F Pnma8a Pnma8c Pnrc1 POC1B-GALNT4 Pold1 Polr1a Polr1d Polr2b Pomgnt2 Pomk Pop5 Potefam1 Pou2af1 Pou4f3 Ppcs Ppm1n Ppp1cb PPP1R2B Ppp2r5b Ppp4c Ppp4r3c1 Ppp5c Ppp6r3
Ppt1 Ppt2 Pptc7 Ppy PRAMEF7 Prdm13 Prdx5 Prepl Prg2 Prima1 Prkaa2 Rax Prl Prlhr Prmt3 Prnd Prnp Proc Procr Prokr2 Prps1l1 Prr16 PRR23B Prrc2a Prrt1
Prrt2 Prss2 Prss33 Prss41 Prss48 Prss54 Prss56 Prss8 Prtn3 Psd4 Psma7 Psmb3 Psmg1 Ptbp1 Ptcd3 Ptgdr2 Ptger1 Ptger3 Ptges Pgf Ptgr2 Pth2 Ptpn3 Ptprcap Ptrh2
Puf60 Pvr PWWP4 Pxdc1 Pxdn Pxmp2 Pxylp1 Tns1 Pycr2 Qng1 Qrfp R3hdml Rab13 Rab20 Rab37 Rab9b Rabep2 Rabl2 Rad9b Radil Rag1 Ralyl Ramac Ramp3 Rap1gap
Rapgef2 Rapgefl1 Rasa2 Rasgef1a Rasgrp1 Rasl10a Rasl10b Rasl11a Rasl11b Rasl12 Rassf1 Rassf10 Rassf3 Rbfox1 Rbks Rbm17 Rbm19 Rbm28 Rbm44 Rbm8a Rcan1 Rce1 Rcor1 Rcor3 Rdh13
Rdh16 Reep5 REG1B Reg4 Rel Relt Reps1 Rest Retnlb Rgs12 Rgs3 Rhbdd1 Rhbdf2 Rhoc Rhoh Rhot1 Ribc1 Ribc2 Rigi Rilpl1 Rimbp2 Rin1 Riox2 Ripor3 Ripply3
Rln3 Rmi2 Rnase12 Rnase13 Rnaseh1 Rnaseh2b Rnasel RNF113A Rnf14 Rnf141 Rnf167 Rnf213 Rnf225 Rnf25 Rnf26 Rnf31 Rnf38 Rnf41 Rnf44 Rnf5 Rnf7 Rnmt Rnpepl1 Ro60 Robo4
Rorc Rp1l1 Rph3al Rpl22 Rpl26 Rpl29 Rpl35 Rpl8 Rplp1 Rpp21 Rpp40 Rps15 Rps21 Rraga Rragc Rras Rreb1 Rrp1b Rrs1 Rtkn Rtl1 Rtl8c Rtl9 Rufy4 S100a1
S100a13 S100a9 Sack1e Samd10 Samd13 Samd5 Samd7 Sapcd2 Sardh Sars1 Sars2 Saxo1 Saxo3 Sbk1 Sc5d Scaf1 Scamp3 Scamp5 Scara3 Scarf1 Scarf2 Scd1 SCGB1C2 Scin Scmh1
Scn10a Scn11a Scn1b Scn9a Scnn1a Scnn1b Scoc Scrg1 Scrib Sdhb Sdr16c5 Sdr42e1 Sdr9c7 Sdsl Sec11a Sec13 Sec14l2 Sec22a Sec22b Sec23b Sel1l Selenop Selenow Sema3a Sema3c
Sema4d Sema5a Sema6a Senp1 Senp2 Sepsecs Septin11 Septin12 SERPINA1 Serpina10 Serpina12 Serpina1f SERPINA3 SERPINB1 Serpinb12 Serpinb6a Serpinb7 Serpinb9 Serpind1 Serpinf1 Setd4 Sf3a1 Sf3b1 Sft2d3 SFTPA2
Sfxn4 Sfxn5 Sgce Sgk3 SGO2 Sh2b3 Sh2d3c Sh3gl1 Sh3pxd2b Shb Shisal2b Shld1 Shpk Sigirr Siglece Sik2 Sim2 Sinhcaf Sipa1l2 Slamf8 Slc12a3 Slc13a2 Slc16a11 Slc16a7 Slc18a1
Slc19a1 Slc22a13 Slc22a14 Slc22a3 SLC22A9 Slc23a1 Slc24a1 Slc24a4 Slc25a11 Slc25a12 Slc25a15 Slc25a18 Slc25a21 Slc25a23 Slc25a37 Slc25a48 Slc25a5 Slc25a53 Slc26a1 Slc26a6 Slc27a2 Slc27a5 Slc29a3 Slc2a6 Slc2a9
Slc30a6 Slc35a2 Slc35a3 Slc35c1 Slc35d2 Slc35e4 Slc35f6 Slc38a1 Slc38a10 Slc38a3 Slc38a7 Slc39a12 Slc40a1 Slc41a1 Slc46a1 Slc49a3 Slc4a10 Slc4a5 Slc51a Slc51b Rft1 SLC60A2 Slc66a3 Slc68a1 Slc6a18
Slc6a19 Slc6a20b Slc6a3 Slc7a11 Slc7a9 Slc8a1 Slc9a7 Slc9c1 SLCO1A2 SLCO1B1 Slco2a1 SLCO6A1 SLFN12L Slfnl1 Slit3 Slitrk1 Slitrk4 Sltm Slx4ip Smarca1 Smc1a Smc1b Smchd1 Smco3 Smg6
Smim13 Smim3 Smim32 Smim33 Smim38 Smim40 Smim44 SMIM47 Smim9 Smox Smpx Smyd2 Snai1 Snapin Snd1 Sned1 Snrpa1 Snx1 Snx14 Snx17 Snx19 Soat2 Sorbs3 Sorcs2 Xdh
Sos1 Sox7 Sp140 Sp8 Spaca1 Spaca4 Spag9 Spam1 Spata1 Spata3 SPATA31F1 Spata31h1 Spata32 Spcs3 SPIN2B Spink14 Spink2 Spink4 Spink8 Spmap2 Spmip10 Spmip7 Spns1 Spns3 Spop
Sppl2b Sptbn5 Sptlc3 Sptssa Srebf2 Srfbp1 Srgap2 Srms Srp54a Srp72 Srpk2 Srpra Srr Srxn1 Ssbp4 Ssc4d SSX4B St18 St3gal4 St6galnac1 St7l St8sia6 Stab2 Stam Stam2
Stard10 Stard3 Stard4 Steap3 Stim1 Stk26 Stk36 Stk40 Stmn3 Stox2 Stpg1 Stpg3 Stra8 Stradb Strn4 Stt3a Stx17 Stx2 Stx6 SULT1C4 Sult2a1 Sult6b1 Sumo1 Sumo2 Sun3
SUPT20HL2 Suv39h1 Sv2a Svs3a Syce1 Syce2 Syce3 Sycn Sycp2 Sycp3 Syk Syne1 Syne3 Synpo2 Synpr Syt3 Syt7 Syvn1 TAAR8 Tab1 Tac2 Tac4 Tacr1 Tada1 Tada2a
Taf15 Taf2 Taf7l Taf9b Tafazzin Tamalin Tank Tapbpl Tars2 Tas1r2 Tas1r3 TAS2R10 TAS2R13 Tas2r138 Tas2r139 TAS2R14 Tasp1 Tax1bp1 Tax1bp3 Tbc1d10b Tbc1d16 Tbc1d24 Tbc1d25 Tbc1d7 Tbcel
Tbpl2 Tbx15 Tbx22 Tbx5 Tbx6 Tceal1 Tceal6 Tceal9 Tcf20 Tcf3 Tcf7l2 TCL1B TCP11X1 Tdrp Tead2 Tef Tekt4 Tert Tesc Tet1 Tet3 Tex13d Tex14 Tex22 Tex26
Tex35 Tex44 Tex46 Tex47 Tex50 Tex51 Tfcp2l1 Tgds Tgfbr2 Tgfbr3l Tgif1 Tgif2 Tgoln2 Thap1 Thbd Themis2 Thg1l Thoc6 Thpo Thrsp Ticrr Tie1 Timm10 Timm10b Timmdc1
Timp3 Tinag Tinagl1 Tincr Tirap Tjp2 Tjp3 Tlcd2 Tlcd3a Tlcd3b Tldc2 Tle5 Tll2 Tln1 Tlr5 Tm4sf1 Tm6sf1 Tm7sf2 Tma7 Tmc3 Tmco4 Tmed6 Tmed7 Tmem108 Tmem114
Tmem117 Tmem119 Tmem127 Tmem131 Tmem14c Tmem160 Tmem167 Tmem190 Tmem210 Tmem221 Tmem237 Tmem248 Tmem25 Tmem26 Tmem37 Tmem42 Tmem45b Tmem52 Tmem53 Tmem54 Tmem59 Tmem63a Tmem94 Tmpo Tmprss6
Tmprss9 Tmsb10 Tmt1a Tmt1b Tnfaip8 Tnfaip8l2 TNFRSF10D Tnfrsf11b Tnfsf13b Tnfsf14 Tnik Tnip2 Tnnc1 Tnni3 Tnpo3 Tob2 Tpbg Tpcn2 Tpm3 Tpsb2 Trabd2b Traf4 Trak2 Trappc12 Trappc3l
Treml1 Treml4 Triap1 Trim15 Trim16 Trim37 Trim40 Trim42 Trim43b Trim46 Trim5 TRIM6-TRIM34 Triml1 Triobp Trip12 Trmt10a Trmt13 Trmt61a Trp53bp1 Trp73 Trpc4 Trpm1 Trpm4 Tsc22d2 Tsen54
Tsga10ip Tshr Tspan18 Tspyl1 TSSK1B Tssk3 Tssk4 Tstd1 Ttc12 Ttc27 Ttc4 Ttll1 Ttll10 Tuba8 Tubgcp6 Tusc2 Tusc3 Txlna Txndc8 Txnrd2 Tyr Tysnd1 Uaca Uba7 Ubap1l
Ube2f Ube2h Ube2i UBE2L5 Ube2l6 Ube2v1 Ubl4a Uchl3 Uchl5 Uck1 Ufd1 Ufsp2 Ugt1a6a Ugt1a7c Ugt2a2 Unc13b Unc13d Unc93a Upf3b Uqcc3 Uqcr10 Uqcr11 Uqcrq Uri1 Uroc1
Usf1 Usf2 Ush1c Ush2a Usp18 Usp2 Usp20 Usp25 Usp49 Utp11 UTP14C Uts2 Uxt Vac14 Vamp3 Vav1 Vcpkmt Vdac2 Vkorc1 VN1R4 VN1R5 Vpreb1a Vpreb3 Vps13b Vps13c
Vps13d Vps16 Vps29 Vps51 Vps53 Vps72 Vps8 Vsig10l2 Vsig4 Vsig8 Vstm5 Vwa3a Vwa5b1 Washc3 Wdfy3 Wdr1 Wdr11 Wdr17 Wdr46 Wdr49 Wdr53 Wdr73 Wdr83os Wfdc9 Wfikkn2
Whr1 Wnk4 Wnt1 Wnt5b Wnt8b Wrnip1 Wsb2 Xkr5 Xrcc2 Xrcc6 Xylb Ybx2 Yeats2 Yod1 Ypel1 Zap70 Zbed4 Zbp1 Zbtb14 Zbtb48 Zbtb9 Zcchc13 Zcchc4 Zcchc9 Zdhhc1
Zdhhc18 Zer1 Zfand3 Zfp128 Zfp142 Zfp28 Zfp322a Zfp37 Zfp467 Zfp474 Zfp513 Zfp541 Zfp629 Zfp703 Zfp775 Zfpm1 Zfr Zfyve19 Zg16 Zic4 Zkscan8 Zmym3 ZNF233 ZNF236 ZNF280B
ZNF34 ZNF395 ZNF429 ZNF44 ZNF444 ZNF454 ZNF469 ZNF475 ZNF561 ZNF665 ZNF7 ZNF721 ZNF724 ZNF780A ZNF839 ZNF845 ZNF892 Zscan2 Zscan25 Zswim1 Zswim9 Zxdc

Gene list: NR1H3::RXRA
